Organism: Danio rerio
Source: FishEnrichr library Phenotype GeneRIF Predicted zscore
Set type: genes predicted for the term from their co-expression with genes already linked to it

Genes (44):
- igf2bp1 (insulin like growth factor 2 mRNA binding protein 1)
- cd164 (CD164 molecule, sialomucin)
- sst6.1 (somatostatin family member 6.1)
- gli2a (GLI family zinc finger 2a)
- zgc:113210 (zgc:113210)
- abrab (actin binding Rho activating protein b)
- zeb2a (zinc finger E-box binding homeobox 2a)
- paqr7b (progestin and adipoQ receptor family member VII, b)
- foxd3 (forkhead box D3)
- otpa (orthopedia homeobox a)
- lmx1bb (LIM homeobox transcription factor 1, beta b)
- prex1 (phosphatidylinositol-3,4,5-trisphosphate-dependent Rac exchange factor 1)
- col4a6 (collagen, type IV, alpha 6)
- kitlgb (kit ligand b)
- pax3b (paired box 3b)
- ptch2 (patched 2)
- ntrk3a (neurotrophic tyrosine kinase, receptor, type 3a)
- olfm1b (olfactomedin 1b)
- evx2 (even-skipped homeobox 2)
- asic4a (acid sensing ion channel subunit family member 4a)
- gpia (glucose-6-phosphate isomerase a)
- gli1 (GLI family zinc finger 1)
- bace2 (beta-secretase 2)
- mmp15b (matrix metallopeptidase 15b)
- chn1 (chimerin 1)
- sox10 (SRY-box transcription factor 10)
- optn (optineurin)
- nrarpb (NOTCH regulated ankyrin repeat protein b)
- tmie (transmembrane inner ear)
- aqp3a (aquaporin 3a)
- gli2b (GLI family zinc finger 2b)
- sema3h (sema domain, immunoglobulin domain (Ig), short basic domain, secreted, (semaphorin) 3H)
- plin6 (perilipin 6)
- pdgfra (platelet-derived growth factor receptor, alpha polypeptide)
- paics (phosphoribosylaminoimidazole carboxylase, phosphoribosylaminoimidazole succinocarboxamide synthetase)
- vat1 (vesicle amine transport 1)
- sox5 (SRY-box transcription factor 5)
- cacna1aa (calcium voltage-gated channel subunit alpha1 Aa)
- opn5 (opsin 5)
- galr2b (galanin receptor 2b)
- kremen1 (kringle containing transmembrane protein 1)
- zbtb16a (zinc finger and BTB domain containing 16a)
- fbn3 (fibrillin 3)
- valopa (vertebrate ancient long opsin a)

Set: skeletal muscle satellite cell proliferation
